GO term: tRNA threonylcarbamoyladenosine dehydratase activity
Species: Candida albicans SC5314
Database: Gene Ontology annotations
Description: Catalysis of the ATP-dependent dehydration of t6A to form cyclic t6A.
Identifier: GO:0061503
Parent terms: is a hydro-lyase activity; is a catalytic activity, acting on a tRNA
Aspect: molecular function
Evidence codes: IBA biological aspect of ancestor; IMP mutant phenotype

Genes annotated directly (1):
- HMA1: enables, IMP PMID:38587411; IBA
